Organism: Caenorhabditis elegans
Source: Alliance of Genome Resources curated wild-type expression

Genes expressed here (72):
- ace-1 (Acetylcholinesterase 1): (Nematoda Life Stage, in situ reporter) PMID:10438595
- acr-5 (Acetylcholine receptor subunit alpha-type acr-5): (Nematoda Life Stage, in situ reporter) PMID:33378642
- alr-1 (Homeobox ARX homolog alr-1): (L4 larva Ce, in situ reporter) PMID:32814896
- arl-13 (ADP-ribosylation factor-like protein 13B): (Nematoda Life Stage, in situ reporter) PMID:15314642
- arl-6 (ADP-ribosylation factor-like protein 6): (Nematoda Life Stage, in situ reporter) PMID:15314642
- arrd-4 (Arrestin C-terminal-like domain-containing protein): (Nematoda Life Stage, in situ reporter) PMID:33378642
- asic-2 (Degenerin-like protein asic-2): (Nematoda Life Stage, in situ reporter) PMID:29301909
- atg-18 (Autophagy-related protein 18): (Nematoda Life Stage, in situ reporter) PMID:20537990
- bbs-5 (BBSome complex member bbs-5): (Nematoda Life Stage, in situ reporter) PMID:15137946
- C33A12.4 (TFIP11): (Nematoda Life Stage, in situ reporter) PMID:15693946
- casy-1 (Calsyntenin C-terminal domain-containing protein;Secreted calsyntenin-1): (Nematoda Life Stage, in situ reporter) PMID:20537990
- ceh-100 (Homeobox domain-containing protein): (L4 larva Ce, expression assay) PMID:32814896
- ceh-18 (Homeobox protein ceh-18;POU domain protein): (L4 larva Ce, in situ reporter) PMID:32814896
- ceh-21 (Homeobox protein ceh-21): (L4 larva Ce, in situ reporter) PMID:32814896
- ceh-30 (Homeobox protein ceh-30): (L4 larva Ce, in situ reporter) PMID:32814896
- ceh-32 (Homeobox protein ceh-32): (L4 larva Ce, expression assay) PMID:32814896
- ceh-38 (Homeobox protein ceh-38;One cut domain family member): (L4 larva Ce, in situ reporter) PMID:32814896
- ceh-39 (Homeobox protein ceh-39): (L4 larva Ce, in situ reporter) PMID:32814896
- ceh-41 (Homeobox domain-containing protein): (L4 larva Ce, in situ reporter) PMID:32814896
- ceh-44 (Homeobox protein cut-like ceh-44): (L4 larva Ce, expression assay) PMID:32814896
- ceh-48 (One cut domain family member): (L4 larva Ce, in situ reporter) PMID:32814896
- ceh-58 (Homeobox domain-containing protein): (L4 larva Ce, expression assay) PMID:32814896
- ceh-74 (Homeobox domain-containing protein): (L4 larva Ce, in situ reporter) PMID:32814896
- ceh-82 (Homeobox domain-containing protein): (L4 larva Ce, in situ reporter) PMID:32814896
- ceh-88 (Homeobox domain-containing protein): (L4 larva Ce, in situ reporter) PMID:32814896
- ceh-89 (Homeodomain-only protein): (L4 larva Ce, expression assay) PMID:32814896
- che-13 (Intraflagellar transport protein che-13): (Nematoda Life Stage, in situ reporter) PMID:12651157
- che-2 (WD_REPEATS_REGION domain-containing protein): (Nematoda Life Stage, in situ reporter) PMID:10518500
- clc-6 (Clc-like protein): (Nematoda Life Stage, in situ reporter) PMID:15693946
- coel-1 (Tubulin-specific chaperone cofactor E-like protein): (Nematoda Life Stage, in situ reporter) PMID:24098140
- dhc-3 (Dynein Heavy Chain): (Nematoda Life Stage, in situ reporter) PMID:33378642
- dop-6 (G-protein coupled receptors family 1 profile domain-containing protein): (Nematoda Life Stage, in situ reporter) PMID:33378642; (Nematoda Life Stage, in situ reporter) PMID:20537990
- dylt-2 (Tctex1 domain-containing protein 2): (Nematoda Life Stage, in situ reporter) PMID:15790967
- eat-4 (Major facilitator superfamily (MFS) profile domain-containing protein;putative vesicular glutamate transporter eat-4): (Nematoda Life Stage, in situ reporter) PMID:24243022; (Nematoda Life Stage, in situ reporter) PMID:9870947
- efn-2 (Ephrin RBD domain-containing protein): (Nematoda Life Stage, in situ reporter) PMID:23979582
- egl-3 (Neuroendocrine convertase 2): (Nematoda Life Stage, in situ reporter) PMID:20537990
- exc-7 (RRM domain-containing protein): (newly molted young adult hermaphrodite Ce, expression assay) PMID:32550450
- flp-3 (TPLGTMRF-amide): (Nematoda Life Stage, in situ reporter) PMID:10612695
- goa-1 (Guanine nucleotide-binding protein G(o) subunit alpha): (Nematoda Life Stage, in situ reporter) PMID:7886454
- grd-8 (Ground-like domain-containing protein): (Nematoda Life Stage, in situ reporter) PMID:17076889
- hecw-1 (E3 ubiquitin-protein ligase hecw-1): (Nematoda Life Stage, in situ reporter) PMID:22089131
- idpp-1 (SXP/RAL-2 family protein Ani s 5-like cation-binding domain-containing protein): (Nematoda Life Stage, in situ reporter) PMID:20537990
- jbts-14 (Transmembrane protein 237 homolog): (Nematoda Life Stage, in situ reporter) PMID:15693946
- let-756 (Protein let-756): (Nematoda Life Stage, in situ reporter) PMID:20537990
- lgc-38 (Gamma-aminobutyric acid receptor subunit beta): (Nematoda Life Stage, in situ reporter) PMID:27740909
- lgc-41 (Ligand-Gated ion Channel): (Nematoda Life Stage, in situ reporter) PMID:36413500
- lim-7 (LIM/homeobox protein lim-7): (L4 larva Ce, in situ reporter) PMID:32814896
- lin-41 (Protein lin-41): (Nematoda Life Stage, expression assay) PMID:35622497
- madd-4 (Protein madd-4): (Nematoda Life Stage, in situ reporter) PMID:22014523
- myrf-1 (Myelin regulatory factor homolog 1, N-terminal): (Nematoda Life Stage, in situ reporter) PMID:20537990
- nphp-1 (Nephrocystin-1-like protein): (Nematoda Life Stage, in situ reporter) PMID:15693946
- nphp-4 (uncharacterized protein): (Nematoda Life Stage, in situ reporter) PMID:15693946
- nsy-7 (Transcription factor nsy-7): (L4 larva Ce, in situ reporter) PMID:32814896
- ocr-2 (Ion transport domain-containing protein): (Nematoda Life Stage, in situ reporter) PMID:33378642
- odr-2 (Homolog of Odr-2 (Two);Protein quiver;Protein sleepless): (Nematoda Life Stage, in situ reporter) PMID:33378642
- osm-5 (Intraflagellar transport protein 88 homolog): (Nematoda Life Stage, in situ reporter) PMID:11290289; (Nematoda Life Stage, immunohistochemistry) PMID:11290289
- osm-6 (Intraflagellar transport protein 52 C-terminal domain-containing protein): (Nematoda Life Stage, in situ reporter) PMID:9475731
- paqr-1 (Adiponectin receptor protein 1;Progestin and adipoQ receptor-like protein 1): (Nematoda Life Stage, in situ reporter) PMID:20537990
- pdfr-1 (Calcitonin receptor-like protein 1): (Nematoda Life Stage, in situ reporter) PMID:23143519
- ric-4 (Synaptosomal-associated protein): (Nematoda Life Stage, in situ reporter) PMID:20537990
- ser-2 (G-protein coupled receptors family 1 profile domain-containing protein;Tyramine receptor Ser-2): (Nematoda Life Stage, in situ reporter) PMID:14568548; (Nematoda Life Stage, in situ reporter) PMID:33378642
- sox-2 (HMG box domain-containing protein;Transcription factor sox-2): (Nematoda Life Stage, RNA in situ) PMID:26153233; (Nematoda Life Stage, in situ reporter) PMID:26341465
- srh-62 (Serpentine Receptor, class H): (Nematoda Life Stage, in situ reporter) PMID:29293491
- sri-1 (Serpentine Receptor, class H): (Nematoda Life Stage, in situ reporter) PMID:33378642; (Nematoda Life Stage, in situ reporter) PMID:29293491
- sru-12 (Serpentine Receptor, class U): (Nematoda Life Stage, in situ reporter) PMID:29293491
- tub-1 (Tubby protein homolog 1): (Nematoda Life Stage, in situ reporter) PMID:15790967
- uig-1 (PH domain-containing protein;Protein vav): (Nematoda Life Stage, in situ reporter) PMID:20537990
- unc-103 (Cyclic nucleotide-binding domain-containing protein;Potassium voltage-gated channel unc-103): (Nematoda Life Stage, in situ reporter) PMID:16399684
- unc-5 (Netrin receptor unc-5): (Nematoda Life Stage, in situ reporter) PMID:10631179
- unc-7 (Innexin;Innexin unc-7): (Nematoda Life Stage, in situ reporter) PMID:19621339
- unc-9 (Innexin;Innexin unc-9): (Nematoda Life Stage, in situ reporter) PMID:19621339
- vab-3 (Paired box protein 6 homolog): (Nematoda Life Stage, in situ reporter) PMID:24243022

Structure: OLLR
Lateral outer labial neurons
Identifier: WBbt:0004444
Parent terms: is a head neuron; is a OLL; part of anterior ganglion (post); part of OL lateral right sensillum
